Eastern equine encephalitis virus (strain PE-0.0155): curated Gene Ontology annotations
Source: UniProt-GOA
Evidence codes: IPI physical interaction; ISS sequence or structural similarity

ATP hydrolysis activity (molecular function, GO:0016887)
- Q306W6 (Polyprotein P1234): enables, ISS

mRNA 5'-triphosphate monophosphatase activity (molecular function, GO:0140818)
- Q306W6: enables, ISS

poly(A) RNA polymerase activity (molecular function, GO:1990817)
- Q306W6: enables, ISS

protein binding (molecular function, GO:0005515)
- Q306W6: enables, IPI with UniProtKB:Q00610 PMID:37219487

ribonucleoside triphosphate phosphatase activity (molecular function, GO:0017111)
- Q306W6: enables, ISS

host cell cytoplasm (cellular component, GO:0030430)
- Q306W5 (Structural polyprotein): located in, ISS
- Q306W6: located in, ISS

host cell cytoplasmic vesicle membrane (cellular component, GO:0044162)
- Q306W6: located in, ISS

host cell nucleus (cellular component, GO:0042025)
- Q306W5: located in, ISS
- Q306W6: located in, ISS

host cell plasma membrane (cellular component, GO:0020002)
- Q306W5: located in, ISS
- Q306W6: located in, ISS

virion membrane (cellular component, GO:0055036)
- Q306W5: located in, ISS

symbiont-mediated suppression of host toll-like receptor signaling pathway (biological process, GO:0039722)
- Q306W5: involved in, ISS
